Organism: Rattus norvegicus
Source: miEAA, miRWalk GO mature

microRNAs (2):
- rno-miR-27b-3p
- rno-miR-27a-3p

microRNA set: GO0042974 retinoic acid receptor binding
